# USF2 (upstream transcription factor 2, c-fos interacting) (part 6 of 6)

Organism: Homo sapiens
Source: UniBind robust binding sites
Method: ChIP-seq peaks with a well-placed motif match, within 1000 bases of a transcription start site; from most of the collection's experiments

Genes with a site, most supported first, continued:
AC007663.3 ENSG00000290950 SCARF2 AC007731.3 ENSG00000276427 TMEM191A CRKL SLC7A4 AC002472.1 ENSG00000291240 TUBA3GP ENSG00000284665 BCRP2 UBE2L3 AP000553.9 RN7SL280P TOP3B PRAMENP AC245452.5 ENSG00000253874 ENSG00000275361 ENSG00000233720 IGLV6-57 IGLV7-46 ENSG00000232603
IGLVI-42 IGLVVII-41-1 IGLV1-40 ENSG00000253631 PRAME PRAME-AS IGLV3-21 ENSG00000278667 IGLV2-18 IGLV2-11 IGLV3-9 ENSG00000289120 ENSG00000211673 IGLC2 IGLC3 IGLC4 IGLJ7 ZDHHC8BP AP000345.3 ZNF70 SMARCB1 SLC2A11 AP000350.5 ENSG00000251357 SPECC1L
ENSG00000215464 SPECC1L-ADORA2A UPB1 ADORA2A-AS1 SNRPD3 GGT1 LOC124905092 SGSM1 KIAA1671-AS1 LOC105372969 IGLL3P AL008721.2 GRK3 GRK3-AS1 ASPHD2 TFIP11 TFIP11-DT LOC105372980 CCDC117 ZNRF3-AS1 RNU6-1219P EMID1 GAS2L1 LOC102723305 NEFH
ZMAT5 UQCR10 AC004882.3 ASCC2 MTMR3 LOC105372988 ENSG00000289846 LIF-AS2 TBC1D10A SF3A1 CCDC157 SEC14L2 SEC14L4 GAL3ST1 SLC35E4 PLA2G3 LIMK2 EIF4ENIF1 AL096701.4 SFI1 PRR14L YWHAH-AS1 RFPL2 RTCB FBXO7
TIMP3 SYN3 LARGE1-AS1 LINC01399 HMGXB4 Z82244.1 MCM5 MB APOL6 APOL4 Z82215.1 MYH9-DT AL022313.2 EIF3D LOC100500719 Z80897.1 PVALB MFNG CDC42EP1 SH3BP1 ENSG00000285304 ANKRD54 MIR658 SOX10 TMEM184B-AS1
TMEM184B ENSG00000286440 KDELR3 DDX17 DMC1 CBY1 FAM227A TOMM22 ENSG00000228274 AL021707.3 AL021707.5 DNAL4 APOBEC3C ENSG00000284554 APOBEC3H SYNGR1 TAB1 MIEF1 SACK1F ENSG00000172912 EP300 L3MBTL2 ENSG00000235513 ZC3H7B TOB2
ENSG00000289841 CSDC2 LOC105373044 SNU13 C22orf46P MEI1 CCDC134 SREBF2 MIR33A NAGA Z99716.2 PHETA2 SNORD13P1 SMDT1 SERHL RRP7A RRP7BP POLDIP3 Z93241.1 RNU12 CYB5R3 ARFGAP3 PACSIN2 TTLL1 BIK
Z82214.1 SULT4A1 PNPLA3 PARVG SHISAL1 Z85994.1 SKP1P4 RTL6 LINC00229 MIR1249 KIAA0930 SMC1B RIBC2 ATXN10 LOC124905134 ENSG00000235159 ENSG00000289044 MIR3619 PPARA PKDREJ TTC38 GTSE1 GTSE1-DT LINC02925 TAFA5
MIR3667HG ENSG00000226954 AL022328.1 ENSG00000273137 TUBGCP6 ENSG00000288871 HDAC10 CR559946.1 PPP6R2 SBF1 TYMP SYCE3 CPT1B MAPK8IP2 RPL23AP82 AC090044.1 LMCD1 ENSG00000227110 SSUH2 OXTR SRGAP3-AS2 TADA3 ARPC4 ARPC4-TTLL3 TTLL3
IL17RC ENSG00000288550 AC022007.1 IRAK2 GHRL SEC13 AC018495.1 ENSG00000287964 HRH1 LOC102723663 RAF1 ENSG00000290072 CAND2 RPL32 LINC02022 NUP210 HDAC11 HDAC11-AS1 LINC00620 VN1R21P CCDC174 AC087591.1 SH3BP5 GALNT15 AC090953.2
DPH3 OXNAD1 AC090948.2 KAT2B ZNF385D-AS2 RNU6-922P OXSM SLC4A7 ENSG00000272282 AZI2 ZCWPW2 ENSG00000283563 TGFBR2 OSBPL10 ZNF860 CNOT10 UBP1 GOLGA4 GOLGA4-AS1 PLCD1 DLEC1 OXSR1 ACVR2B MIR6822 CSRNP1
AC092053.2 LOC105377035 AC099332.1 MYRIP ZNF619 AC009743.1 CCK AC018358.1 GASK1A ENSG00000227245 AC092042.4 POMGNT2 ABHD5 ENSG00000271192 MIR138-1 C3orf86P ZNF445 ENSG00000186448 ENSG00000233509 ZNF35 CDCP1 TMEM158 LARS2 SLC6A20 ENSG00000288720
ENSG00000288717 CCR1 CCRL2 CCR5AS LRRC2-AS1 LRRC2 PRSS50 PRSS42P ENSG00000236409 SETD2 ENSG00000227398 KIF9 KLHL18 MIR1226 MAP4 ZNF589 NME6 ENSG00000289043 PLXNB1 ENSG00000164053 AC134772.1 SHISA5 PFKFB4 UCN2 COL7A1
UQCRC1 SLC26A6 PRKAR2A PRKAR2A-AS1 ARIH2 ARIH2OS LOC124909376 USP19 LAMB2 CCDC71 C3orf62 ENSG00000235120 AMIGO3 MIR5193 RBM5 SEMA3F MIR5787 SEMA3B MIR6872 TUSC2 RASSF1-AS1 NPRL2 CYB561D2 ENSG00000272104 LOC101928965
C3orf18 CISH DOCK3 MIR4787 GRM2 ABHD14A-ACY1 ABHD14A RPL29 ENSG00000285685 ALAS1 ENSG00000280003 ENSG00000173366 WDR82 GLYCTK PPP2R5CP SEMA3G STAB1 NT5DC2 RFT1 PRKCD TKT DCP1A CACNA1D ACTR8 LOC124909383
CCDC66 APPL1 HESX1 FLNB ENSG00000283511 KCTD6 AC116036.2 PTPRG SCAANT1 PRICKLE2 ENSG00000203647 MAGI1 LRIG1 ARL6IP5 FOXP1 ENSG00000270562 PROK2 LOC105377156 LINC00870 LINC00877 RNU1-62P LOC124909396 CNTN3 FAM86DP LINC02018
ENSG00000272710 ENSG00000290410 LINC00960 ZNF717 ROBO1 CADM2 HTR1F LOC105377198 ZNF654 LOC128031834 PROS1 ARL13B RBBP4P2 CLDND1 CLDND1-AS1 CPOX ST3GAL6 DCBLD2 AC091212.1 LINC00973 FILIP1L TMEM30CP NIT2 PCNP BBX
CD47 IFT57 LINC00488 AC063923.2 NECTIN3 ENSG00000242242 ENSG00000240766 C3orf52 CCDC80 USF3 GRAMD1C ZNF80 AC092468.1 LINC03051 UPK1B ARHGAP31-AS1 TIMMDC1 ENSG00000272662 CD80 PLA1A COX17 CFAP91 ENSG00000285585 GSK3B-DT ENSG00000242613
STXBP5L AC072026.2 EAF2 IQCB1 PARP9 DTX3L PARP15 PARP14 ADCY5 ENSG00000288806 MYLK CCDC14 ROPN1 KALRN ENSG00000244286 HEG1 RNA5SP137 MIR5092 ZNF148 ENSG00000289324 SNX4 OSBPL11 LOC105374312 ENSG00000284660 SLC41A3
AC063919.1 CFAP100 CFAP100-DT CHCHD6 MIR7976 MGLL DNAJB8 RN7SL698P CFAP92 JMJD4P1 RAB43 HMCES AC137695.3 ENSG00000206417 MBD4 IFT122 LOC124906284 PIK3R4 ATP2C1 MRPL3 LOC105374114 BCL2L12P1 CPNE4 TOPBP1 ENSG00000291042
SLCO2A1 ENSG00000243832 AMOTL2 PPP2R3A SLC35G2 NCK1 NCK1-DT DBR1 NME9 MRAS AC117383.1 TFDP2 GK5 XRN1 ATR TRPC1 AC072028.1 PCOLCE2 PLOD2 PLSCR4 AC108751.4 EEF1A1P45 WWTR1 WWTR1-AS1 ENSG00000289086
ERICH6 ERICH6-AS1 LOC101928105 ENSG00000244265 MED12L P2RY1 ENSG00000239443 GMPS ENSG00000174912 ENSG00000240875 AC092944.1 SLC66A1LP LXN IQCJ-SCHIP1 IFT80 SMC4 PPM1L ENSG00000260572 ZBBX ENSG00000206120 ACTRT3 AC078802.1 GPR160 ENSG00000289233 TNIK
LOC102724479 ENSG00000279673 PLD1 ECT2 MIR7977 LOC124900562 AC026355.3 ENSG00000240429 MFN1 GNB4 NDUFB5 MRPL47 ENSG00000288698 FXR1 DNAJC19 SOX2 ENSG00000289435 DCUN1D1 LAMP3 MCF2L2 SNHG33 KLHL6 ABCC5 AC131235.3 EIF2B5
ENSG00000272721 DVL3 AP2M1 VWA5B2 MIR1224 CAMK2N2 PSMD2 THPO ENSG00000289500 LINC01840 LINC02069 ENSG00000288576 EHHADH MIR5588 TMEM41A TMEM41A-DT IGF2BP2 TRA2B NMRAL2P ETV5 DGKG RNU6-1105P EIF4A2 AC112907.3 AC112907.1
ENSG00000289971 ST6GAL1 RTP4 ENSG00000280270 AC092941.2 TPRG1 ENSG00000234076 CLDN1 IL1RAP CCDC50 PLAAT1 LINC02048 CPN2 TMEM44 ENSG00000229334 LSG1 FAM43A LINC01972 LINC01968 MIR3137 AC233280.1 ENSG00000260261 SDHAP1 RNU7-18P PCYT1A
DYNLT2B TM4SF19-AS1 ENSG00000272741 UBXN7 NAA50P2 ENSG00000232065 PAK2 SENP5 ENSG00000289446 MELTF SDHAP4 RPL35A ENSG00000226435 ENSG00000291192 ENSG00000290937 ZNF141 ENSG00000248564 AC079140.6 SLC49A3 PCGF3 ENSG00000215367 ENSG00000273179 AC078852.2 AC147067.1 FGFR3
NICOL1 AL645924.1 ADD1 HTT RGS12 RPL7AP29 ENSG00000286900 ADRA2C ENSG00000284727 ENSG00000290888 CYTL1 STK32B EVC MAN2B2 MRFAP1 AFAP1 LOC389199 AC097381.3 ABLIM2 ENSG00000290015 HTRA3 RNA5SP152 AC105345.1 ENSG00000284636 MIR3138
ENSG00000289865 NKX3-2 BOD1L1 MIR5091 ENSG00000250634 CD38 FGFBP2 TAPT1 TAPT1-AS1 LDB2 QDPR ENSG00000289849 ENSG00000251516 MIR573 ENSG00000248444 AC092436.3 TBC1D19 STIM2 STIM2-AS1 ENSG00000286596 PGM2 TBC1D1 RNA5SP158 FAM114A1 MIR574
KLHL5 SMIM14 SMIM14-DT ENSG00000205794 RHOH AC095057.2 RBM47 SLC30A9 ATP8A1 ENSG00000260519 KCTD8 GNPDA2 COX7B2 NIPAL1 CNGA1 SLAIN2 SLC10A4 FRYL OCIAD2 DCUN1D4 USP46 USP46-DT AC104066.4 AC105384.1 ENSG00000272969
NMU CEP135 EXOC1-AS1 ARL9 AC069307.1 NOA1 IGFBP7 IGFBP7-AS1 AC111197.1 ENSG00000270228 AC009570.1 GRSF1 MOB1B MOB1B-AS1 ANKRD17-DT EREG AREG PARM1 SDAD1 NUP54 ENSG00000286074 FAM47E-STBD1 STBD1 ENSG00000289515 CCNI
ENSG00000289496 RNU6-1187P CNOT6L ANXA3 AC112253.1 RN7SL127P OR7E94P ENSG00000290776 FGF5 CFAP299 COPS4 PLAC8 ABRAXAS1 WDFY3 WDFY3-AS2 MAPK10 AFF1 C4orf36 ENSG00000284968 ENSG00000249262 PKD2 AC131944.1 ENSG00000289034 PPM1K PPM1K-DT
HERC6 SNCA SNCA-AS1 MMRN1 CCSER1 PDLIM5 STPG2 TSPAN5 ENSG00000260641 ADH5 LOC100507053 RPL21P49 TET2 PPA2 SGMS2 LEF1-AS1 RPL34 RPL34-DT MCUB CASP6 ELOVL6 FAM241A ZGRF1 LARP7 ANK2-AS1
NDST3 METTL14 METTL14-DT USP53 ENSG00000178636 PDE5A NDNF EXOSC9 BBS7 BBS7-DT TRPC3-AS1 BLTP1 ENSG00000289869 ENSG00000248491 AC097462.3 LOC101927259 AC078850.2 PCDH10 PCDH10-DT SLC7A11 MGST2 ENSG00000286320 ENSG00000290022 MAML3 CLGN
ELMOD2 RNF150 NOAZFP IL15 ENSG00000249806 USP38 USP38-DT AC097658.3 RN7SKP235 ZNF827 SLC10A7 ENSG00000288998 AC097450.1 DCLK2 LRBA PRSS48 FHIP1A FHIP1A-DT AC107074.1 FBXW7 MIR4453HG MIR4453 AC093599.1 ENSG00000288637 MND1
PLRG1 FGG NPY2R ENSG00000250538 ENSG00000250910 LOC105377503 GUCY1B1 CTSO PDGFC ENSG00000250622 RXFP1 NPY5R TKTL2 DDX60L PALLD AC080188.1 HPF1 ENSG00000289508 GALNTL6 GALNT7 GALNT7-DT HAND2 HAND2-AS1 HPGD ENSG00000251584
VEGFC WWC2-AS1 CDKN2AIP AC107222.2 IRF2 IRF2-DT AC099343.4 ENSG00000271538 CASP3 PRIMPOL ENSG00000286256 HELT SORBS2 TLR3 RPSAP70 ZFP42 FRG1 FRG1-DT LRRC14B AHRR EXOC3 ENSG00000221990 ZDHHC11 ENSG00000248949 LOC124900931
NKD2 ENSG00000271119 ENSG00000291055 ENSG00000188002 SDHAP3 IRX4 ENSG00000289075 ENSG00000259603 ENSG00000250529 MIR4278 CFAP90 ENSG00000271980 CMBL LINC01513 ENSG00000250106 DNAH5 TRIO ENSG00000249485 ANKH MYO10 H3Y1 GUSBP1 DROSHA RNU6-358P MTMR12
TMEM183AP2 TARS1 ENSG00000250767 TTC23L TTC23L-AS1 DNAJC21 UGT3A2 CPLANE1 CPLANE1-AS1 GDNF ENSG00000248587 LIFR LIFR-AS1 OSMR ENSG00000249740 ENSG00000289699 PTGER4 ENSG00000289540 RPL37 PLCXD3 OXCT1 GHR CCDC152 AC008945.2 PRELID3BP5
ENSG00000286656 ENSG00000289206 CCL28 AC104119.1 HCN1 PELO-AS1 MOCS2 MOCS2-DT FST NDUFS4 ARL15 ENSG00000288957 SNX18 ENSG00000280159 MCIDAS AC008914.1 IL6ST IL6ST-DT ENSG00000248727 MAP3K1 MIER3 GPBP1 ENSG00000289152 ACTBL2 ENSG00000288936
ZSWIM6 HTR1A RGS7BP TRIM23 TRAPPC13 SHLD3 LOC124900212 ENSG00000229666 ENSG00000253801 AC010280.1 CENPH ENSG00000280187 GTF2H2C ENSG00000250387 PTCD2 ENSG00000249085 TMEM171 ENSG00000249149 BTF3 ENSG00000272525 LINC01332 NSA2 GFM2 ENSG00000289535 AC116337.3
CERT1 POLK POC5 SV2C ENSG00000248127 IQGAP2-AS1 F2R ENSG00000225407 CRHBP WDR41 AP3B1 LHFPL2 THBS4-AS1 FAM151B FAM151B-DT MSH3 DHFR AC026726.1 ATG10 ENSG00000251374 RPL10AP9 RASA1 CCNH ENSG00000285190 ENSG00000289462
TMEM161B TMEM161B-DT ADGRV1 ENSG00000289274 ENSG00000278905 ARB2A ARB2A-DT MCTP1 GGCTP1 ENSG00000250362 ELL2 AC104123.1 AC020900.1 LNPEP ENSG00000251513 FAM174A FAM174A-DT SLCO4C1 GIN1 PPIP5K2 MACIR PJA2 MAN2A1 TSLP CAMK4
EPB41L4A-DT YTHDC2 PGGT1B AC008494.3 FEM1C TICAM2 ENSG00000249249 CDO1 ATG12 AP3S1 LOC124900192 DMXL1 ENSG00000249494 HSD17B4 PRR16 SNCAIP SNCAIP-AS3 PPIC ENSG00000249996 PRDM6 PRDM6-AS1 GRAMD2B PHAX C5orf63 ENSG00000279446
SLC12A2 SLC12A2-DT FBN2 ISOC1 ADAMTS19 CHSY3 CDC42SE2 ACSL6 P4HA2 SLC22A5 MIR3936HG CCNI2 SEPTIN8 ZCCHC10 ENSG00000287054 AC010307.3 XTBD1 AC005355.1 ENSG00000164616 SMAD5 ENSG00000275646 SPOCK1 PKD2L2 ENSG00000250159 RNU6-1148P
CTNNA1 CTNNA1-AS1 SIL1 MZB1 STING1 CXXC5 AC008667.1 AC008667.3 AC008667.4 HBEGF AC008438.2 CD14 HARS2 HARS1 ZMAT2 VTRNA1-1 ENSG00000292256 VTRNA1-3 PCDHA9 PCDHA12 ENSG00000278915 TAF7 ENSG00000288095 AC005618.1 PCDHGB6
PCDHGA11 PCDHGC3 PCDHGC4 FCHSD1 PCDH1 RNF14 NDFIP1 SPRY4 LINC01844 ARHGAP26 NR3C1 PRELID2 RBM27 RBM27-POU4F3 AC011396.1 PPP2R2B JAKMIP2 ADRB2 PCYOX1L ENSG00000253618 ARHGEF37 CSF1R CAMK2A ARSI RBM22
GM2A SPARC ATOX1 MFAP3 FAM114A2 GALNT10 SAP30L SAP30L-AS1 HAND1 MRPL22 ADAM19 THG1L AC025437.4 IL12B ENSG00000249738 SLU7 PTTG1 HMMR NUDCD2 RARS1 ENSG00000254192 ENSG00000254042 LCP2 LINC01366 ENSG00000288615
RANBP17 FGF18 FBXW11 ENSG00000288799 STK10 SH3PXD2B LOC105377727 LINC01944 NEURL1B ENSG00000253445 ENSG00000290019 ERGIC1 ENSG00000289493 AC008632.1 ENSG00000253959 ENSG00000251670 MIR4634 DRD1 THOC3 OR1X1P ENSG00000289731 ENSG00000290935 ARL10 CLTB ENSG00000280139
GPRIN1 UNC5A UIMC1 ZNF346 FGFR4 LMAN2 RGS14 PFN3 DBN1 PDLIM7 N4BP3 RMND5B NHP2 ENSG00000289726 COL23A1 ENSG00000290043 HMGB3P22 MAML1 MRNIP MRNIP-DT ENSG00000285865 RNF130 MAPK9 MAPK9-DT FLT4
FOXO1B ENSG00000250900 TRIM7 SNORD96A TRIM52 ENSG00000248275 MARK2P18 FOXC1 MYLK4 ENSG00000230438 SERPINB9 SERPINB6 LINC01011 NQO2 NQO2-AS1 ENSG00000271361 ENSG00000288612 ENSG00000272277 LINC02525 ENSG00000288840 SLC22A23 RPS25P7 KU-MEL-3 CDYL CDYL-AS1
RPP40 AL359643.2 PPP1R3G FARS2 LYRM4 FARS2-AS1 FARS2-AS2 NRN1 LOC105374901 AL031123.5 ENSG00000238221 ENSG00000230570 ENSG00000219993 DSP BMP6 BLOC1S5 BLOC1S5-TXNDC5 ELOVL2 ELOVL2-AS1 SMIM13 AL139807.1 ENSG00000237786 RANBP9 CD83 ENSG00000234261
ENSG00000271888 GMPR ENSG00000289863 ENSG00000286631 RBM24 ENSG00000287559 ENSG00000288812 KIF13A ENSG00000218976 LNC-LBCS MBOAT1 ENSG00000227803 ENSG00000289981 MRS2 ALDH5A1 ENSG00000288851 RIPOR2 AL133268.3 CMAHP CARMIL1 SCGN ENSG00000290217 SLC17A3 ENSG00000242387 H1-1
H3C1 H3C2 H2AC4 H1-2 H4C3 H1-4 ENSG00000291338 ENSG00000217159 H3C6 H4C6 H3C7 H3C8 H2AC10P H2BC10 ENSG00000290789 BTN3A2 BTN2A3P ENSG00000290055 BTN1A1 HCG11 ENSG00000271071 LINC00240 GUSBP2 H2BC11 H2AC11
H4C9 ENSG00000290032 H2AC12 CDCA7P1 POM121L2 ZNF184 AL021918.5 LINC01012 H1-5 H4C13 H3C12 H2BC17 H2AC17 ZSCAN16 AL358933.1 ZSCAN16-AS1 ENSG00000176933 ZKSCAN4 ZSCAN26 ENSG00000276302 PGBD1 ZKSCAN3 ZSCAN31 ZSCAN23 SCAND3
ENSG00000225173 ENSG00000204709 HCG15 AL662791.1 ZNF311 OR2P1P AL645939.4 AL645939.5 ENSG00000176998 HLA-V HLA-H ENSG00000230521 DDX39BP2 TRIM10 TRIM26 TRIM26BP HLA-L ENSG00000229068 ENSG00000288805 ATAT1 PPP1R18 MDC1 FLOT1 ENSG00000272273 SFTA2
ENSG00000233529 CDSN PSORS1C1 POU5F1 ENSG00000229836 ENSG00000288587 MICB-DT DDX39B DDX39B-AS1 SNORD84 NFKBIL1 ATP6V1G2 ATP6V1G2-DDX39B NCR3 PRRC2A ENSG00000289375 MIR6832 ENSG00000227198 C6orf47 LY6G5B LY6G5C ABHD16A MPIG6B ENSG00000235663 VWA7
LSM2 ENSG00000289637 HSPA1B ENSG00000289829 SNORD48 SNHG32 SLC44A4 EHMT2-AS1 SKIC2 NELFE FKBPL PBX2 GPSM3 ENSG00000225914 HLA-DQB1 TAP2 ENSG00000250264 TAP1 AL645941.3 DAXX BAK1 ENSG00000204188 ITPR3 IP6K3 GRM4
HMGA1 RPS10 RPS10-NUDT3 PACSIN1 BLTP3A TAF11 TCP11 ARMC12 ENSG00000232909 MAPK14 CDKN1A DINOL CPNE5 PPIL1 TBC1D22B TMEM217 TMEM217B RNF8 CMTR1 MDGA1 MOCS1 UNC5CL NFYA OARD1 ADCY10P1
AL031778.1 TREML2 TREML4 ENSG00000231102 ENSG00000124593 FRS3 PRICKLE4 C6orf132 GUCA1A MRPS10 UBR2 ATP6V0CP3 TBCC PEX39 PPP2R5D PPP2R5D-DT RRP36 CUL7 ENSG00000272170 SLC22A7 DLK2 GTPBP2 RSPH9 VEGFA AL136131.3
LINC03040 CAPN11 AARS2 RUNX2 ENPP4 AL035701.1 CYP39A1 SLC25A27 OPN5 IL17A MCM3 ENSG00000216775 LOC730101 RN7SL244P ENSG00000218261 LRRC1 LRRC1-DT BAG2 ENSG00000226803 RAB23 ENSG00000218617 ENSG00000262651 ADGRB3 COL19A1 COL9A1
FAM135A FAM135A-AS1 OGFRL1 LINC00472 LOC100422453 KCNQ5 ENSG00000285844 KHDC1-AS1 ENSG00000243501 ENSG00000290002 CD109 CD109-AS1 LOC101928516 COL12A1 IRAK1BP1 PHIP AL356776.2 HMGN3-AS1 LCA5 AL391840.3 SH3BGRL2 TTK BCKDHB TENT5A IBTK
DOP1A ME1 SNORD50B ENSG00000111850 ENSG00000213204 CFAP206 AKIRIN2 CNR1 RNGTT ENSG00000289931 PNRC1 PNRC1-DT LYRM2 CASP8AP2 ENSG00000226455 MAP3K7 MMS22L MIR2113HG FBXL4 COQ3 USP45 TSTD3P CCNC ASCC3 ENSG00000260000
GRIK2 LIN28B-AS1 ENSG00000290011 PREP ENSG00000286084 RTN4IP1 QRSL1 LINC02532 MTRES1 PDSS2 SOBP ENSG00000272476 SEC63 FOXO3 ENSG00000286691 WASF1 CDC40 METTL24 DDO SLC22A16 CDK19 SLC16A10 FYN FYN-DT ENSG00000236347
NT5DC1 LOC124901385 TSPYL4 TSPYL1 CALHM6 RSPH4A CEP85L ASF1A FAM184A GJA1 SERINC1 ENSG00000279114 RNF217 RNF217-AS1 HDDC2 HEY2 HEY2-AS1 HINT3 CENPW PTPRK ENSG00000289190 LAMA2 ARHGAP18 SAMD3 TMEM200A
EPB41L2 AKAP7 ARG1 MED23 ENPP3 ENPP1 LOC100421775 CCN2 ENSG00000280155 SNORD101 EYA4 TBPL1 LOC128092253 RNA5SP218 ENSG00000220378 ENSG00000236703 ENSG00000286646 MAP3K5 SLC35D3 IFNGR1 ENSG00000220412 ENSG00000226004 ENSG00000229922 PERP HEBP2
ENSG00000215878 LOC124900217 CCDC28A CCDC28A-AS1 ENSG00000229017 PHACTR2 PHACTR2-AS1 ENSG00000276680 LOC100131041 STX11 SHPRH GRM1 AL138916.1 ENSG00000289851 AL138916.2 UST LOC124901426 TAB2 ZC3H12D KATNA1 LATS1 LOC645967 AL450344.3 ENSG00000217372 RPL31P29
ENSG00000220347 LOC115308161 AL355297.2 MIR4466 TMEM242 ENSG00000271040 SNX9 LINC02901 FNDC1 FNDC1-AS1 MRPL18 TCP1 PNLDC1 ENSG00000287656 LPAL2 LOC102724087 MAP3K4 MAP3K4-AS1 PACRG PRKN Z97205.2 Z97205.1 AL133538.1 ENSG00000216624 AL627443.3
PRR18 LOC107986669 AL121935.2 AL353747.2 ENSG00000289838 AL611929.1 AL136129.1 ENSG00000223485 ENSG00000226445 THBS2 LINC02519 LOC102724511 LOC105378153 ENSG00000227508 TBP FAM20C ENSG00000249852 PRKAR1B-AS1 COX19 AC073957.2 ZFAND2A ZFAND2A-DT MICALL2 ENSG00000225981 LOC105375303
ELFN1-AS1 AC104129.1 MIR4655 MAD1L1 NUDT1 MRM2 ENSG00000286192 BRAT1 IQCE GNA12 ENSG00000283991 AC092428.1 ENSG00000287541 ENSG00000188365 AC093620.1 MIR589 RNF216 CCZ1 LOC124901582 CCZ1B UMAD1 ENSG00000283549 CCNB2P1 ENSG00000233108 AC007128.2
NXPH1 SCIN LOC107986768 CRPPA ANKMY2 BZW2 SP4 ENSG00000290069 RAPGEF5 MALSU1 ENSG00000289109 PALS2 ENSG00000234999 SPMIP4 AC005165.3 ENSG00000289053 NFE2L3 SNX10-AS1 LINC02981 HOXA2 ENSG00000253552 HOXA3 HOXA6 ENSG00000272801 ENSG00000273433
HOXA10 HOXA10-HOXA9 HIBADH AC004549.1 JAZF1 ENSG00000234336 AC005013.1 TRIL CHN2 DPY19L2P3 ENSG00000227014 FKBP14 MTURN LOC105375216 ENSG00000223419 AQP1 AC018637.1 RP9P NT5C3A RP9 RNU6-438P ENSG00000287249 TBX20 HERPUD2 HERPUD2-AS1
SEPTIN7 SEPTIN7-DT ELMO1 EPDR1 ENSG00000231916 TRGV7 TRGV5P TRG-AS1 TRGV4 TRGV2 TRGV1 ENSG00000106540 AC004837.3 CDK13 ENSG00000259826 MPLKIP SUGCT INHBA-AS1 INHBA PSMA2 MRPL32 ENSG00000256646 HECW1 AC005537.1 LOC124901619
BLVRA URGCP URGCP-MRPS24 LINC00957 ENSG00000285596 ENSG00000290758 DBNL ENSG00000288746 MYL7 CAMK2B DDX56 TMED4 AC004938.2 CCM2 NACAD SNORA5C SNORA5A ADCY1 IGFBP1 IGFBP3 AC004869.2 LINC03211 C7orf57 ZPBP ENSG00000287521
FIGNL1 ENSG00000290114 DDC-AS1 VSTM2A ENSG00000223475 NIPSNAP2 CCT6A PSPH ZNF736 ZNF680 ENSG00000213642 ZNF273 ERV3-1 ENSG00000239985 CCT6A3P VKORC1L1 TPST1 ENSG00000177418 ENSG00000289015 ENSG00000273142 TYW1B VPS37D ENSG00000225969 ABHD11 RFC2
GTF2I RCC1L GTF2IRD2B ENSG00000242073 POM121C PMS2P3 CCL26 CCL24 RHBDD2 POR MIR4651 SNORA14A STYXL1 MDH2 SRRM3 UPK3B LINC03009 CCDC146 ENSG00000214439 ENSG00000291121 GSAP PTPN12 RSBN1L APTR PCLO
SEMA3E SOCS5P1 ELAPOR2 RUNDC3B ADAM22 ZNF804B CFAP69 ENSG00000289836 CLDN12 ENSG00000273299 CDK14 AC002456.1 AKAP9 LRRD1 AC007566.1 CDK6-AS1 GNG11 BET1 COL1A2 PPP1R9A PON3 ENSG00000290101 PON2 ENSG00000279067 SEM1
DLX6 SDHAF3 ENSG00000284627 BAIAP2L1 NPTX2 ENSG00000288889 TRRAP ARPC1A ENSG00000284292 LOC105375421 ARPC1B PTCD1 CPSF4 ZBED8L LOC100128334 LOC105375423 ZKSCAN1 TAF6 CNPY4 CASTOR3P PILRA PPP1R35 PPP1R35-AS1 ENSG00000289760 TSC22D4
NYAP1 AC092849.3 ENSG00000225807 AGFG2 SAP25 PCOLCE MOSPD3 ACTL6B MUC3A TRIM56 NAT16 AZGP1P2 IFT22 MYL10 ENSG00000278586 POLR2J POLR2J3-UPK3BL2 POLR2J3 NAPEPLD DNAJC2 KMT2E ENSG00000239569 SRPK2 ATXN7L1 ENSG00000290116
PIK3CG ENSG00000243193 PNPLA8 DOCK4 ZNF277 CAV1 MIR6132 ST7-AS2 CFTR-AS1 CTTNBP2 LSM8 ANKRD7 CPED1 RNA5SP241 AASS ENSG00000234418 IQUB NDUFA5 ENSG00000236105 GCC1 ENSG00000292309 AC018635.2 GARIN1A IMP3P2 SPMIP1
IRF5 TSPAN33 SMO STRIP2 SMKR1 LOC105375501 ENSG00000290319 UBE2H ENSG00000244036 ZC3HC1 KLHDC10 MEST KLF14 LOC101928782 EXOC4 LRGUK BPGM CYREN AC083862.3 AC091736.1 FAM180A AC015987.1 MTPN CHRM2 CREB3L2
RNU6-1272P KIAA1549 UBN2 CLEC2L TBXAS1 HIPK2 PARP12 RAB19 DENND2A AGK AGK-DT DENND11 TAS2R4 TRBV5-1 TRBV7-3 ENSG00000239944 TRBV9 TRBV5-5 TRBV5-7 TRBV20-1 TRBJ2-1 TRBJ2-2 TRBJ2-2P TRBJ2-3 TRBJ2-4
TRBJ2-5 TRBJ2-6 TRBJ2-7 EPHB6 GSTK1 CASP2 ENSG00000231840 LOC154761 OR2A15P RNY4 RNY3 ZNF425 RN7SL521P ZNF777 KRABD3 ZNF467 ZNF862 LOC728743 GIMAP5 TMEM176A TMEM176B KCNH2 NOS3 GBX1 CHPF2
SMARCD3 WDR86 WDR86-AS1 ENSG00000290095 KMT2C LOC101929998 ENSG00000217825 AC099552.5 CNPY1 AC009403.3 SHH ENSG00000233038 VIPR2 ZNF596 ENSG00000223508 AC004908.2 DLGAP2 LINC03021 ENSG00000253853 DEFB1 ENSG00000233531 ENSG00000284620 FAM90A12 AC087269.3 PRSS51
LOC101929269 AF131216.5 FAM86B1 AC145124.1 ENSG00000284746 ENSG00000284724 LOC729732 ENSG00000284613 LONRF1 TRMT9B C8orf48 ZDHHC2 ENSG00000289145 MTMR7 PDGFRL CSGALNACT1 RPL30P9 RNA5SP257 LZTS1 GFRA2 XPO7 FHIP2B HR BMP1 PHYHIP
CCAR2 PEBP4-AS1 TNFRSF10B-AS1 TNFRSF10D CHMP7 ENSG00000253535 AF106564.1 DOCK5 MIR6876 KCTD9 CDCA2 PPP2R2A PTK2B ENSG00000234770 CLU SCARA5 PNOC AC021678.2 AC025871.2 FZD3 AC108449.2 LEPROTL1 ENSG00000289334 DCTN6 DCTN6-DT
RBPMS GTF2E2 PPP2CB WRN PURG NRG1 POFUT3 MAK16 RNF122 UNC5D LINC01605 AC124067.2 ZNF703 ADGRA2 ENSG00000280064 FGFR1 ENSG00000289104 PLEKHA2 GINS4 AC027702.1 ENSG00000271938 PLAT POLB VDAC3 THAP1
ENSG00000286837 RNU6-295P ENSG00000289275 ENSG00000233858 CLXN SNAI2 ENSG00000288761 ENSG00000254314 ALKAL1 RGS20 TCEA1 LYPLA1 SOX17 XKR4-AS1 LYN RPS20 SNORD54 ENSG00000253603 CHCHD7 PLAG1 BPNT2 LINC01606 UBXN2B TOX-DT TOX
CA8 AC068389.2 ENSG00000272192 DNAJC5B AC084082.1 CRH VCPIP1 C8orf44-SGK3 SGK3 MCMDC2 C8orf34 MSC-AS1 MSC RPL7 ELOC RNU6-1300P AC103952.1 PEX2 ENSG00000288756 ZC2HC1A ENSG00000286675 IL7 ENSG00000285744 LOC124901966 MIR5708
ZNF704 LOC105375924 CHMP4C LRRCC1 CA13 ENSG00000258256 CA1 CA2 ENSG00000253549 WWP1-AS1 DECR1 CALB1 TMEM64 LOC124906712 OTUD6B OTUD6B-AS1 MIR4661 RUNX1T1 TMEM67 ENSG00000275386 RAD54B VIRMA VIRMA-DT ESRP1 DPY19L4
UQCRB UQCRB-AS1 ERICH5 NIPAL2 FBXO43 SPAG1 ENSG00000253395 ENSG00000202360 ENSG00000253633 AC025370.1 FZD6 LOC105369147 CTHRC1 DCSTAMP ZFPM2 ENSG00000253582 RSPO2 EBAG9 EBAG9UORF KCNV1 AC027451.1 TRPS1 CCN3 ENPP2 DEPTOR
ENSG00000245330 ENSG00000253819 ENSG00000253410 ZHX1 NTAQ1 FAM91A1 ENSG00000250727 TYW2 MTSS1 LINC00964 ENSG00000255313 AC100858.4 MIR1204 MIR1205 ASAP1 TMEM71 COL22A1 ENSG00000280326 AGO2 ENSG00000280303 PTK2 ENSG00000254197 GPR20 MROH5 LOC124902031
ENSG00000289411 ENSG00000264668 ENSG00000272172 ZC3H3 RN7SKP175 AC067930.8 GSDMD LOC100310756 GFUS ENSG00000181135 MAPK15 AC105219.2 SACK1H IQANK1 MIR4664 NRBP2 MIR661 OPLAH MIR6847 SHARPIN SCX ENSG00000290885 ZNF517 AF235103.3 ZNF16
DDX11L5 AL449043.1 ZNG1A DOCK8 DOCK8-AS1 LOC124902108 LINC01231 PLPP6 SPATA6L CDC37L1 CDC37L1-DT AK3 AL353151.2 JAK2 RLN1 PLGRKT CD274 PDCD1LG2 UHRF2 MAHAC PTPRD PTPRD-DT LOC100130801 MPDZ AL162386.2
NFIB ZDHHC21 FREM1 TTC39B SNAPC3 PSIP1 CCDC171 HAUS6 DENND4C ACER2 AL391834.3 AL591222.1 FOCAD-AS1 KLHL9 AL353732.1 MIR31HG IFT74 PLAA MOB3B ENSG00000285103 LINGO2 SMU1 B4GALT1 AQP7 LOC105376020
SUGT1P1 ANKRD18B ENSG00000231991 PTENP1 PTENP1-AS AL356489.1 AL356489.4 UBE2R2-AS1 DCAF12 MYORG ENHO RPP25L DCTN3 LOC730098 AL162231.2 ENSG00000261215 ENSG00000288583 VCP FANCG PIGO PIGO-AS1 STOML2 RUSC2 TPM2 GBA2
RGP1 AL133410.2 NPR2 FAM221B ENSG00000285645 HRCT1 SPAAR AL450267.1 FRMPD1 ENSG00000291061 ENSG00000229273 GLIDR RNA5SP283 LINC01410 AL512625.3 ENSG00000184523 AL512625.2 ENSG00000172014 ANKRD20A5P ANKRD20A3P ENSG00000290971 PIP5K1B BANCR ENTREP1 APBA1
AL162412.1 MAMDC2-AS1 ENSG00000289159 TRPM3 CEMIP2 ENSG00000270954 C9orf40 ENSG00000203321 NMRK1 OSTF1 GCNT1 PRUNE2 GNA14-AS1 LOC101927450 NPAP1P4 RASEF AL499602.1 FRMD3-AS1 RNU4-15P IDNK GKAP1 LOC124900638 QNG1 RMI1 NTRK2
AL353743.2 KIF27P2 NAA35 GOLM1 AL161447.2 TUT7 GAS1 GAS1RR LINC02872 DAPK1 SPIN1 LOC124902204 SEMA4D BX470209.1 SYK LINC02957 AUH ROR2 ASPN IPPK ANKRD19P LOC101929748 ENSG00000288271 ZNF484 SUSD3
FAM120A FAM120AOS BARX1 SLC71A2 FBP1 AL807757.1 AL161729.2 ERCC6L2-AS1 ERCC6L2 CDC14B ZNF510 ZNF782 ENSG00000277103 ANP32B NANS TBC1D2 TGFBR1 ENSG00000277465 NR4A3 RNF20 SMC2 NIPSNAP3A FKTN FKTN-AS1 ENSG00000234323
ZNF462 RPL31P43 LOC100288416 TMEM245 SVEP1 LPAR1 ZNF483 SHOC1 UGCG SUSD1 ENSG00000225513 PTBP3 INIP SLC46A2 PRPF4 CDC26 WDR31 ZNF618 COL27A1 TEX48 PSMD5 C5 CNTRL DAB2IP NDUFA8
MORN5 LHX6 PTGS1 OR1L6 RABGAP1 ENSG00000286718 MIR600 PPP6C ENSG00000287782 MAPKAP1 ENSG00000229582 LOC101929116 ZBTB43 ZBTB34 RALGPS1 ENG MIR4672 ST6GALNAC4 DPM2 ENSG00000234771 MIR199B MIR3154 AL359091.4 URM1 GLE1
DYNC2I2 SPOUT1 AL161785.2 IER5L C9orf50 ENSG00000234789 PRRX2-AS1 UBE2V1P4 ENSG00000224988 GPRACR ENSG00000289933 EXOSC2 LOC128092248 ENSG00000236658 AIF1L NUP214 ENSG00000288727 ENSG00000289000 POMT1 MED27 SETX TTF1 AL445645.1 ENSG00000196205 GTF3C5
LOC105376306 GBGT1 ENSG00000285245 REXO4 SARDH BRD3 WDR5 ENSG00000273249 RXRA COL5A1 OLFM1 OBP2A SOHLH1 KCNT1 NACC2 LOC107987142 LHX3 GPSM1 DKFZP434A062 INPP5E EGFL7 AGPAT2 DIPK1B LCN10 LCN8
ENSG00000272679 ENSG00000273066 CCDC183-AS1 MIR4292 AJM1 TRAF2 MIR4479 LINC02908 AL807752.3 SAPCD2 TMEM203 NDOR1 RNF224 EXD3 NOXA1 MRPL41 DPH7 ZMYND19 ARRDC1 ENSG00000283411 PLCXD1 P2RY8 CD99P1 MIR6089 LINC03112
PRKX PNPLA4 ENSG00000285679 GPR143 WWC3 ARHGAP6 OFD1 TRAPPC2 PIR ACE2 CA5B CTPS2 ENSG00000223498 CDKL5 BCLAF3 EIF1AX MBTPS2 SAT1 SAT1-DT LOC127933115 CXorf58 APOO PCYT1B ENSG00000231542 TAB3
PRRG1 ENSG00000250349 LANCL3 XK TSPAN7 ENSG00000288856 ATP6AP2 ENSG00000223714 CASK AL133329.1 ENSG00000228780 MAOA NDP-AS1 ZNF674-AS1 ZNF674 SLC9A7 JADE3 CDK16 USP11 ZNF41 ARAF ENSG00000289890 ZNF630 WDR13 HDAC6
ENSG00000279155 TFE3 CCDC120 WDR45 GPKOW ENSG00000280116 ENSG00000289245 ENSG00000279422 PLP2 ENSG00000286181 ENSG00000290184 NUDT10 NUDT11 GSPT2 FAM156A MIR6894 KDM5C SMC1A RIBC1 HSD17B10 HUWE1 PHF8 ALAS2 ENSG00000234466 PAGE5
USP51 ENSG00000288739 ENSG00000227486 UBQLN2 SPIN2B AL022157.1 SPIN2A SPIN4 MIR223 EDA2R STARD8 AL158141.1 IGBP1 FOXO4 MED12 ENSG00000213018 LOC100129291 RPS4X CITED1 HDAC8 ENSG00000285547 MIR374A MIR545 FTX ENSG00000277922
PBDC1 TENT5D CHMP1B2P SATL1 ZNF711 POF1B PABPC5 PABPC5-AS1 TRMT2B CENPI ENSG00000231643 BTK RPL36A RPL36A-HNRNPH2 ZMAT1 TCEAL2 ENSG00000223546 Z69733.1 FAM199X TBC1D8B RBM41 DNAAF6 NUP62CL ENSG00000204053 PRPS1
PSMD10 ATG4A MIR3978 AMMECR1 RTL9 ALG13 WDR44 PGRMC1 NKRF ENSG00000289864 SOWAHD UPF3B RNF113A NDUFA1 NKAP ENSG00000282933 RHOXF1P1 ENSG00000101883 NKAPP1 ZBTB33 THOC2 MEMO1P4 XIAP STAG2 ENSG00000232412
LOC105373334 ENSG00000235189 AIFM1 AL139234.1 ENSG00000225046 RBMX2 RAP2C RAP2C-AS1 MBNL3 GPC4 MIR106AHG ENSG00000235813 PABIR3 RTL8C MMGT1 SLC9A6 FHL1 HTATSF1 ATP11C HAPSTR2 SLITRK2 IDS EOLA1 ENSG00000241489 EOLA1-DT
TMEM185A EOLA2 CD99L2 HMGB3 LOC124905237 ZNF185 PNMA6F ENSG00000063587 TREX2 HAUS7 RPL18AP16 ABCD1 SRPK3 ARHGAP4 NAA10 RENBP MECP2 FLNA PLXNA3 UBL4A SLC10A3 G6PD BRCC3 VBP1 ZFY
DUX4L19 GYG2P1 TTTY14 EIF1AY TTTY10
